microRNA set: GO0007220 notch receptor processing
Species: Mus musculus
Database: miEAA, miRWalk GO mature

microRNAs (9):
mmu-miR-15a-5p, mmu-miR-297a-5p, mmu-miR-136-5p, mmu-miR-340-5p, mmu-miR-9-5p, mmu-miR-324-3p, mmu-miR-301b-3p, mmu-miR-7b-5p, mmu-miR-17-5p
